Organism: Homo sapiens
Source: miEAA, GO Annotations mature

microRNAs (5):
hsa-miR-30b-5p, hsa-miR-1-3p, hsa-miR-128-3p, hsa-miR-21-5p, hsa-miR-125b-1-3p

microRNA set: positive regulation of protein phosphorylation (GO:0001934)
